Transcription factor: HOXA1 (homeobox A1)
Species: Homo sapiens
Database: ChEA3, Enrichr query co-occurrence library
Content: the 300 genes that most often appear with the factor in gene lists submitted for enrichment analysis

Co-occurring genes (298):
HOXA5, HOXA2, HOXA3, HOXA4, EGR1, HOXA7, FOS, HOXA10, TINAGL1, AURKB, BHLHE40, HOXA9, EGR2, GATA3, CCN1, DLEC1, VSIG2, MEIS2, ETS1, CCN2, SOX4, DUSP6, THBS1, SKAP2, ID3,
PXDN, MAFB, MEIS1, JUN, HOXB3, GATA6, NELL2, PRDM1, FOXC1, OSER1, KLF4, NCOA3, HOOK2, ID2, FST, LEF1, TNFAIP3, HOXB2, CXCL10, SOX9, ATF3, TNC, MYC, PTP4A3, WNT5A,
ZEB2, GATD3, PTGS2, MSX1, SMAD7, FOSL1, IGFBP3, DDR2, CNTN1, CXXC1, PPARG, SGK1, DUSP5, CDKN1A, NR2F2, CCND1, CXCL12, CYP1B1, FN1, FOSL2, TWIST1, SERPINE1, PITX2, ADM, HOXB6,
EFNB2, ANXA1, BCL11A, FOXD1, FGFR1, ROBO1, EPAS1, PGF, SERPINB8, ID1, TFAP2A, TIMP3, PHLDA1, NR2F1, PLAU, CAV1, HHAT, HOXB7, RHOB, PITX1, DUSP4, SOX2, PMAIP1, LOXL2, BDNF,
MMP9, CDKN2B, HOXB5, BTG2, BACH2, PRICKLE1, FZD9, FGFR2, LRIG1, TBX3, SNAI2, CCL2, KLF6, TGFBI, COL1A1, TGFB2, NR4A2, NFIL3, PXMP2, HOXB1, HOOK1, CCND2, RARB, JAG1, CELSR1,
CEBPB, FZR1, NFIA, SMIM29, ADRB2, EDN1, KLF5, NR5A2, DHRS3, EMP1, HMGA2, HOXB4, PCDHB16, FOXA1, ARL4C, EPHA4, BMP4, ALDH1A2, LGALS12, MEF2C, MSX2, DDIT4, DKK1, HOTAIRM1, HOXA6,
PLPPR3, DLX2, CREB5, NAV2, ICAM1, ID4, HOXD8, NFIB, EGR3, HOXC4, BMP2, FLNC, VIM, HEY1, FOXO1, CADPS2, HOXA13, SLIT2, SOX11, SEMA3C, PDGFRA, LIF, CDH2, TFAP2C, RGS2,
PAX6, CDKN2A, MECOM, CDK6, HOXC6, PDPK1, GATA2, KRT18, MME, SPRY4, ANKRD1, SPRY2, EPHA2, COL3A1, HOXA11, FOSB, MAF, CXCR4, FZD7, DPP4, SLC7A11, SLC7A5, CADM1, CPA4, HOXC8,
RUNX1, ADAMTS1, IRF1, VLDLR, ALDH1A3, FADS1, HOXB9, ISL1, MAFF, EFNA2, SERPINE2, ITGA6, CXCL2, FLI1, LAMB1, IRX3, PLAGL1, SPARC, PROX1, NOTCH1, COL4A1, SIX1, PTGER4, ACTA2, CDH11,
FYN, ZFP36L1, LPAR1, ANXA3, MET, ZIC1, RSPO3, EGFR, FOXQ1, GDF15, PFKFB3, SNAI1, MEST, MMP2, FZD2, STAT1, IGFBP5, MITF, E2F8, SFRP1, HMOX1, SMAD3, GJA1, VDR, GBX2,
EVX1, HOXD10, BCAT1, PRSS23, NRP1, DSP, IGF1R, IGF2, FLRT3, PKN1, NUAK1, EGLN3, PRNP, PLK1, ZIC2, EOMES, EBF1, GAS1, GADD45B, SFRP2, CACNA1A, MYB, COL2A1, TCF7L2, ADA,
CHEK2, COL4A2, HAS2, DUSP12, CRABP2, CXCL1, RORA, TGFBR3, CYP26B1, NCAM1, AKAP12, ONECUT2, COL5A1, DLX1, FLT1, MLF2, NT5E, ENC1, CSF1, FGFR3, RRM2, BCL6, ETV5
